tRNA wobble position uridine thiolation (GO:0002143)
Homo sapiens, miEAA, GO Annotations indirect mature

microRNAs (96):
- hsa-miR-1914-3p
- hsa-miR-593-3p
- hsa-miR-6738-5p
- hsa-miR-6779-5p
- hsa-miR-1343-5p
- hsa-miR-658
- hsa-miR-6743-3p
- hsa-miR-4775
- hsa-miR-491-5p
- hsa-miR-3662
- hsa-miR-152-5p
- hsa-miR-6499-3p
- hsa-miR-3689c
- hsa-miR-550b-2-5p
- hsa-miR-149-3p
- hsa-miR-939-5p
- hsa-miR-6804-5p
- hsa-miR-6506-5p
- hsa-miR-6763-5p
- hsa-miR-3175
- hsa-miR-4668-5p
- hsa-miR-6773-5p
- hsa-miR-6780a-5p
- hsa-miR-5196-5p
- hsa-miR-7-5p
- hsa-miR-182-3p
- hsa-miR-4487
- hsa-miR-5699-3p
- hsa-miR-4537
- hsa-miR-7106-5p
- hsa-miR-3189-5p
- hsa-miR-3150a-3p
- hsa-miR-619-5p
- hsa-miR-4646-5p
- hsa-miR-24-3p
- hsa-miR-6799-5p
- hsa-miR-218-2-3p
- hsa-miR-597-3p
- hsa-miR-7703
- hsa-miR-6883-5p
- hsa-miR-7152-5p
- hsa-miR-7851-3p
- hsa-miR-194-3p
- hsa-miR-765
- hsa-miR-558
- hsa-miR-490-3p
- hsa-miR-1250-3p
- hsa-miR-1273h-5p
- hsa-miR-30b-3p
- hsa-miR-874-5p
- hsa-miR-5186
- hsa-miR-7157-5p
- hsa-miR-3689a-3p
- hsa-miR-6768-5p
- hsa-miR-153-5p
- hsa-miR-4534
- hsa-miR-455-3p
- hsa-miR-514a-5p
- hsa-miR-377-5p
- hsa-miR-6724-5p
- hsa-miR-4284
- hsa-miR-6895-3p
- hsa-miR-6871-5p
- hsa-miR-383-3p
- hsa-miR-6870-3p
- hsa-miR-6715b-5p
- hsa-miR-4455
- hsa-miR-3192-5p
- hsa-miR-3689b-3p
- hsa-miR-6825-5p
- hsa-miR-6818-3p
- hsa-miR-4747-5p
- hsa-miR-330-5p
- hsa-miR-7110-3p
- hsa-miR-3160-3p
- hsa-miR-6086
- hsa-miR-296-5p
- hsa-miR-326
- hsa-miR-2392
- hsa-miR-204-3p
- hsa-miR-4793-3p
- hsa-miR-6785-5p
- hsa-miR-4310
- hsa-miR-4520-3p
- hsa-miR-4421
- hsa-miR-4269
- hsa-miR-8069
- hsa-miR-5194
- hsa-miR-4779
- hsa-miR-6748-3p
- hsa-miR-6873-3p
- hsa-miR-4314
- hsa-miR-6516-5p
- hsa-miR-6817-3p
- hsa-miR-4728-5p
- hsa-miR-25-5p
